GO term: histone H3K18ac reader activity
Species: Sus scrofa
Database: Gene Ontology annotations
Description: A histone reader that recognizes a histone H3 acetylated at lysine 18.
Identifier: GO:0140044
Parent terms: is a histone H3 reader activity
Aspect: molecular function
Evidence codes: IEA electronic annotation

Genes annotated directly (2):
- MLLT3 (MLLT3 super elongation complex subunit): enables, IEA
- YEATS4 (YEATS domain containing 4): enables, IEA
